# positive regulation of sphingolipid mediated signaling pathway

Organism: Sus scrofa
Source: Gene Ontology annotations
Aspect: biological process
Evidence codes: IEA electronic annotation

Any process that activates or increases the frequency, rate or extent of sphingolipid signaling.

Genes annotated directly (1):
- SCARB1 (scavenger receptor class B member 1): involved in, IEA

Identifier: GO:1902070
Synonyms: up regulation of sphingolipid mediated signaling pathway; up-regulation of sphingolipid mediated signaling pathway; upregulation of sphingolipid mediated signaling pathway
Parent terms: is a positive regulation of signal transduction; is a regulation of sphingolipid mediated signaling pathway
Regulates: positively regulates sphingolipid mediated signaling pathway
